GSX1 (GS homeobox 1)
Homo sapiens, ChEA3 tissue library, pancreas

Content: genes co-expressed with the factor in samples of this tissue

Co-expressed genes (300):
SPATA31D5P, MED15P1, OR4H12P, AC125634.1, NPAP1P4, MTND2P20, OR10C1, RP11-114H7.2, CTC-490E21.13, SPATA31B1P, RP11-511P7.4, SPATA31D3, SPATA31D2P, TCP10L3, RCVRN, RP11-204E4.4, RP11-813B8.1, LRRC3B, C16orf96, VSX2, PCSK5, GRIN2B, ABCC12, ROPN1, CLUHP8,
CABP2, RP11-692E14.1, ACE3P, GPR139, PRR30, ZNF705G, CYP2G2P, OR11A1, HNRNPCL3, GOLGA6L6, SLC7A15P, NOS2P3, PCDHA4, KCNK18, CTC-280C13.1, CLUHP11, RP11-402K9.1, MAS1L, RP11-536C10.14, IGFL4, ARL10, TMCO5A, NEGR1, OR6U2P, MGAT4C,
HLA-L, MAPK9, REXO1L8P, ADAM6, RP11-536C10.21, ABCC11, ERVW-1, CCDC144NL, CHAT, FCGR2A, SPATA31A3, PLCG2, UTS2B, ZNF670-ZNF695, CHP2, NTRK3, STK33, RP11-12A20.6, POU2AF1, SERPINA13P, RP5-1000K24.2, SHISA9, RP11-20B24.3, REXO1L1P, RP11-169L17.3,
SRRM4, PATE2, SFTA3, DUX4L33, RP11-794P6.2, AL023806.1, TOGARAM2, KIAA2012, ROCK1P1, KYNU, ABCD1P2, CSKMT, SLC14A2, CPN2, CCDC125, GALR1, SPATA31E2P, ZC3H11D, ZKSCAN3, GOLGA8G, REXO1L6P, RP11-9J18.1, FOXD4L5, KCNV1, TEX9,
PABPC1P8, AC008072.1, H1-4, DMRTB1, DNAJB8, CSHL1, CDH8, LECT2, CICP8, RP11-232A1.2, KCNB1, KRT82, RP11-10O17.1, SHC4, KLRD1, CKBP1, INO80C, OR7E94P, LRTM2, CYB5R4, ALG11, CYB5R5, ZNF562, SLCO1A2, MED9,
MTCO1P47, KLF8, KLF18, APOL4, TTC7B, CFAP92, ACSM2A, CECR7, FGF13, C4orf50, MYORG, ZNF646P1, ANKRD20A19P, S100A7A, PTCH2, KLK3, AKR1B15, MYCLP2, TPH2, CICP4, RP5-875O13.6, GSTM2, SLC27A5, NOBOX, ZNF445,
CTD-2302A16.2, GPR26, NEFHP1, ST8SIA1, PPIP5K2, GLDCP1, DNM1P34, RP11-597A11.3, LINC02914, RP11-347H15.6, RP11-554D14.1, ZNF519, SMAD2, ABCA9, RP11-377H23.1, RP11-583F24.4, KATNAL2, TUBB8, PRAMEF9, BPIFB4, FKRP, B4GALNT2, OR9G2P, GOLGA8R, SLC2A5,
CAPS2, PPP1R26P2, TTC34, SLC22A12, IZUMO1R, ZAN, GADL1, KRT84, GARIN3, SFTPB, RGR, ADH4, KCNA1, OR51A9P, HNRNPA1P54, LINC00680, SLC22A25, RP11-395L14.13, OR5BD1P, RP11-124L9.2, MCF2L2, PATE4, OR2H1, RP11-823P9.3, SACK1A,
CTCFL, MTND6P16, SALL4P2, DNM1P51, CLN5, DNAH11, SMG1P7, ARGFXP1, RP11-19P22.7, CCDC182, SUCLG2P4, S1PR3, CTD-2593A12.3, USP17L2, RAX, WDR89, TUBB8P5, SPATA31A6, SPATA31E1, MTRFR, C4BPB, ZNF470, FLYWCH1P1, OR4C5, DLGAP2,
ZNF200, RP11-14J7.7, FEM1A, CFAP69, LILRB5, AC008132.13, RP11-548K12.5, DYNAP, KIN, KIR3DX1, PUS7L, ACBD7, ASB10, TAF1D, CICP11, NPAP1P7, RP11-726G1.1, WTIP, FTO, CDK4P1, MTO1, CLN8, RP3-407E4.3, SULT1C5P, CCDC140,
NUP210P1, HNF4GP1, MOXD2P, OPN1LW, BX004987.1, OR9G3P, XKR4, COL6A5, FYB2, RP5-1063M23.3, MED15P7, RP11-98J23.1, RP11-307A17.2, ADCY2, RFPL4AP1, RP11-598O8.1, WDPCP, HELB, DRC11L, ACSM5P1, CMSS1, PARP15, CSPG4P12, RP11-74K11.1, KIR3DL3,
OR7C2, CHRNA7, PDE12, ALOX15P2, MTCO1P9, ZNF788P, AC009299.4, SHANK1, RILPL2, AC136352.1, LRIT1, RP11-104C4.2, ANKLE1, ACTRT1, POTEC, LELP1, RDH16, L2HGDH, PRR20A, PRR20B, PRR20D, PRR20E, RP11-165D20.1, RP11-455G16.1, MAB21L4
